microRNA set: IL15
Species: Homo sapiens
Database: miEAA, miRTarBase mature

microRNAs (10):
- hsa-miR-192-5p
- hsa-miR-215-5p
- hsa-miR-495-3p
- hsa-miR-5688
- hsa-miR-6780a-3p
- hsa-miR-6875-3p
- hsa-miR-6881-3p
- hsa-miR-7-1-3p
- hsa-miR-7-2-3p
- hsa-miR-7111-3p
